PTPRZ1
Homo sapiens, Harmonizome dataset DEPOD Substrates of Phosphatases

protein tyrosine phosphatase, receptor-type, Z polypeptide 1. This gene encodes a member of the receptor protein tyrosine phosphatase family. Expression of this gene is restricted to the central nervous system (CNS), and it may be involved in the regulation of specific developmental processes in the CNS. Alternatively spliced transcript variants encoding different isoforms have been described for this gene. [provided by RefSeq, May 2011] (NCBI Entrez Gene Database, 5803)

Link: http://www.koehn.embl.de/depod/showp.php?gene=PTPRZ1
Set type: phosphatase
Association: substrate-phosphatase associations from curation of literature and protein informatics databases
Measurement: association by data aggregation

Genes (3):
ADD2, NTRK1, ARHGAP35
